Organism: Homo sapiens
Source: Enrichr library DisGeNET
Set type: genes associated with a disease
Resource: https://www.disgenet.org

Genes (44):
- NCF2 (neutrophil cytosolic factor 2)
- CYBA (cytochrome b-245 alpha chain)
- NOX1 (NADPH oxidase 1)
- PEDS1 (plasmanylethanolamine desaturase 1)
- ROS1 (ROS proto-oncogene 1, receptor tyrosine kinase)
- ZNF436 (zinc finger protein 436)
- TBC1D9 (TBC1 domain family member 9)
- ZNF629 (zinc finger protein 629)
- PLN (phospholamban)
- CAT (catalase)
- IL1B (interleukin 1 beta)
- PNN (pinin, desmosome associated protein)
- IFNG (interferon gamma)
- ABCB1 (ATP binding cassette subfamily B member 1)
- BAX (BCL2 associated X, apoptosis regulator)
- NGFR (nerve growth factor receptor)
- CD34 (CD34 molecule)
- RREB1 (ras responsive element binding protein 1)
- ZNF253 (zinc finger protein 253)
- PRF1 (perforin 1)
- CEL (carboxyl ester lipase)
- CYBB (cytochrome b-245 beta chain)
- TNFSF13B (TNF superfamily member 13b)
- DUOX2 (dual oxidase 2)
- SRY (sex determining region Y)
- ATN1 (atrophin 1)
- MT-CYB (mitochondrially encoded cytochrome b)
- SLC27A5 (solute carrier family 27 member 5)
- ZNF569 (zinc finger protein 569)
- AAVS1 (adeno-associated virus integration site 1)
- PLB1 (phospholipase B1)
- DECR1 (2,4-dienoyl-CoA reductase 1)
- PARP9 (poly(ADP-ribose) polymerase family member 9)
- NCF4 (neutrophil cytosolic factor 4)
- DUOX1 (dual oxidase 1)
- IL4 (interleukin 4)
- UBE2V1 (ubiquitin conjugating enzyme E2 V1)
- ZNF763 (zinc finger protein 763)
- PEDS1-UBE2V1 (PEDS1-UBE2V1 readthrough)
- ADA (adenosine deaminase)
- G6PD (glucose-6-phosphate dehydrogenase)
- IL1A (interleukin 1 alpha)
- NCF1 (neutrophil cytosolic factor 1)
- IKBKG (inhibitor of nuclear factor kappa B kinase regulatory subunit gamma)

Gene list: Granulomatous Disease, Chronic, X-Linked
